Organism: Mus musculus
Source: MSigDB 2026.2.Mm, Mammalian Phenotype Ontology

Members (18):
- Mogs (mannosyl-oligosaccharide glucosidase)
- Col10a1 (collagen, type X, alpha 1)
- Fbxw9 (F-box and WD-40 domain protein 9)
- Zfp142 (zinc finger protein 142)
- Id2 (inhibitor of DNA binding 2)
- Jak3 (Janus kinase 3)
- Tnfrsf11a (tumor necrosis factor receptor superfamily, member 11a, NFKB activator)
- Mmp15 (matrix metallopeptidase 15)
- Psmb10 (proteasome (prosome, macropain) subunit, beta type 10)
- Tnfsf11 (tumor necrosis factor (ligand) superfamily, member 11)
- Ltb (lymphotoxin B)
- Map3k14 (mitogen-activated protein kinase kinase kinase 14)
- Cxcr5 (C-X-C motif chemokine receptor 5)
- Lta (lymphotoxin A)
- Tnf (tumor necrosis factor)
- Rorc (RAR-related orphan receptor gamma)
- Il7 (interleukin 7)
- Relb (Relb proto-oncogene, NFKB subunit)

Gene list: MP_ABSENT_LYMPH_NODES
absence of the oval or bean shaped bodies located along the lymphatic system that consist of densely packed lymphocytes, lymph fluid and connective tissue; these are the sites where acquired immune responses are launched
Exact source: MP:0008024
